GO term: DNA protection
Species: Homo sapiens
Database: Gene Ontology annotations
Description: Any process in which DNA is protected from damage by, for example, oxidative stress.
Identifier: GO:0042262
Parent terms: is a DNA metabolic process; is a cellular response to stress
Aspect: biological process
Evidence codes: IBA biological aspect of ancestor; IDA direct assay; IEA electronic annotation; IMP mutant phenotype; NAS non-traceable author statement

Genes annotated directly (6):
- NUDT15 (nudix hydrolase 15): involved in, IMP PMID:26878724
- DCTPP1 (dCTP pyrophosphatase 1): involved in, IMP PMID:24467396; IBA
- ERCC6 (ERCC excision repair 6, chromatin remodeling factor): involved in, IEA
- GLRX2 (glutaredoxin 2): involved in, NAS PMID:11297543; NAS PMID:11397793
- CBS (cystathionine beta-synthase): involved in, IMP (occurs in leukocyte) PMID:24534463
- NUDT1 (nudix hydrolase 1): involved in, IDA PMID:10608900; IEA; IBA

Shown not to apply (1):
- NUDT15 : involved in, IMP PMID:26238318
